GO term: translational elongation
Species: Homo sapiens
Database: Gene Ontology annotations
Description: The successive addition of amino acid residues to a nascent polypeptide chain during protein biosynthesis.
Identifier: GO:0006414
Synonyms: translation elongation
Parent terms: is a macromolecule biosynthetic process; part of translation
Child terms with annotated genes: cytoplasmic translational elongation (40); translational readthrough (8); mitochondrial translational elongation (7)
Aspect: biological process
Evidence codes: IBA biological aspect of ancestor; IDA direct assay; IEA electronic annotation; IMP mutant phenotype; ISS sequence or structural similarity; NAS non-traceable author statement; TAS traceable author statement

Genes annotated directly (14):
- EEF1A1 (eukaryotic translation elongation factor 1 alpha 1): involved in, IDA PMID:26593721; IDA PMID:26651998; IDA PMID:36264623; IDA PMID:36638793; 4 more
- EEF1A1P5 (eukaryotic translation elongation factor 1 alpha 1 pseudogene 5): involved in, IEA; IBA
- EEF1A2 (eukaryotic translation elongation factor 1 alpha 2): involved in, NAS PMID:37082266; IEA; ISS; IBA
- EEF1B2 (eukaryotic translation elongation factor 1 beta 2): involved in, NAS PMID:1886777; NAS PMID:37082266; IEA; IBA
- EEF1D (eukaryotic translation elongation factor 1 delta): involved in, NAS PMID:37082266; IEA; IBA
- EEF1G (eukaryotic translation elongation factor 1 gamma): involved in, NAS PMID:37082266; IEA; IBA
- EEF2 (eukaryotic translation elongation factor 2): involved in, IDA PMID:26593721; IBA
- EEF2K (eukaryotic elongation factor 2 kinase): involved in, TAS PMID:9144159
- EIF5A (eukaryotic translation initiation factor 5A): involved in, IMP PMID:29712776; IEA; IBA
- EIF5A2 (eukaryotic translation initiation factor 5A2): involved in, IEA; IBA
- EIF5AL1 (eukaryotic translation initiation factor 5A like 1): involved in, IEA; IBA
- GTPBP1 (GTP binding protein 1): involved in, IBA
- GTPBP2 (GTP binding protein 2): involved in, IBA
- TUFM (Tu translation elongation factor, mitochondrial): involved in, IDA PMID:9332382; IEA

Genes annotated directly: involved in, IEA (4):
- GFM1 (G elongation factor mitochondrial 1)
- RPLP1 (ribosomal protein lateral stalk subunit P1)
- RPLP2 (ribosomal protein lateral stalk subunit P2)
- TSFM (Ts translation elongation factor, mitochondrial)

Complexes and other annotated entities (3):
- Translation elongation factor 1, EEF1A2 variant complex: involved in, NAS PMID:37082266
- Translation elongation factor 1, eEF1B complex: involved in, NAS PMID:37082266
- Translation elongation factor 1, EEF1A1 variant complex: involved in, NAS PMID:37082266

Further genes annotated to more specific terms (47):
- ABCE1 (ATP binding cassette subfamily E member 1)
- ANKZF1 (ankyrin repeat and zinc finger peptidyl tRNA hydrolase 1)
- ASCC2 (activating signal cointegrator 1 complex subunit 2)
- ASCC3 (activating signal cointegrator 1 complex subunit 3)
- CDK5RAP3 (CDK5 regulatory subunit associated protein 3)
- CUL2 (cullin 2)
- DDRGK1 (DDRGK domain containing 1)
- DIO2 (iodothyronine deiodinase 2)
- EEFSEC (eukaryotic elongation factor, selenocysteine-tRNA specific)
- EIF4E2 (eukaryotic translation initiation factor 4E family member 2)
- ELAC1 (elaC ribonuclease Z 1)
- GCN1 (GCN1 activator of EIF2AK4)
- GIGYF2 (GRB10 interacting GYF protein 2)
- HBS1L (HBS1 like translational GTPase)
- KLHDC10 (kelch domain containing 10)
- LTN1 (listerin E3 ubiquitin protein ligase 1)
- MRPL44 (mitochondrial ribosomal protein L44)
- MRPL58 (mitochondrial ribosomal protein L58)
- MTRES1 (mitochondrial transcription rescue factor 1)
- MTRFR (mitochondrial translation release factor in rescue)
- NEMF (nuclear export mediator factor)
- NPLOC4 (NPL4 homolog, ubiquitin recognition factor)
- PELO (pelota mRNA surveillance and ribosome rescue factor)
- PTRH1 (peptidyl-tRNA hydrolase 1 homolog)
- RACK1 (receptor for activated C kinase 1)
- RCHY1 (ring finger and CHY zinc finger domain containing 1)
- RNF14 (ring finger protein 14)
- RNF25 (ring finger protein 25)
- SARS1 (seryl-tRNA synthetase 1)
- SAYSD1 (SAYSVFN motif domain containing 1)
- SECISBP2 (SECIS binding protein 2)
- SECISBP2L (SECIS binding protein 2 like)
- SELENOT (selenoprotein T)
- SEPSECS (Sep (O-phosphoserine) tRNA:Sec (selenocysteine) tRNA synthase)
- SKIC2 (SKI2 subunit of superkiller complex)
- SKIC3 (SKI3 subunit of superkiller complex)
- SKIC8 (SKI8 subunit of superkiller complex)
- TCF25 (TCF25 ribosome quality control complex subunit)
- TRIP4 (thyroid hormone receptor interactor 4)
- TRNAU1AP (tRNA selenocysteine 1 associated protein 1)
- TRNT1 (tRNA nucleotidyl transferase 1)
- UFD1 (ubiquitin recognition factor in ER associated degradation 1)
- UFL1 (UFM1 specific ligase 1)
- UFSP2 (UFM1 specific peptidase 2)
- USP10 (ubiquitin specific peptidase 10)
- VCP (valosin containing protein)
- ZNF598 (zinc finger protein 598, E3 ubiquitin ligase)
